GO term: bundle of His cell to Purkinje myocyte communication by electrical coupling
Species: Sus scrofa
Database: Gene Ontology annotations
Description: The process that mediates signaling interactions between a bundle of His cardiac muscle cell and a Purkinje myocyte by transfer of current between their adjacent cytoplasms via intercellular protein channels.
Identifier: GO:0086054
Synonyms: bundle of His cardiac muscle cell to Purkinje myocyte communication by electrical coupling
Parent terms: is a cell communication by electrical coupling involved in cardiac conduction; is a bundle of His cell to Purkinje myocyte communication
Aspect: biological process
Evidence codes: IEA electronic annotation

Genes annotated directly (1):
- GJA5 (gap junction protein alpha 5): involved in, IEA
